Relations of Homo sapiens HOXA10 in curated interaction databases, through Pathway Commons

HOXA10 interacts with ARGLU1 (IntAct) [PMID 30698747]; ARIH1 (IntAct/BioGRID) [PMID 28514442, 33961781]; ATF2 (BIND) [PMID 15546613]; BRD4 (BioGRID) [PMID 31239290]; BRPF3 (BioGRID) [PMID 31753913]; CIC (BioGRID) [PMID 29844126]; COPS5 (IntAct/BioGRID) [PMID 21145461]; CREBBP (BioGRID/HPRD) [PMID 11585930]; DCPS (BioGRID) [PMID 29478914]; E2F1 (BIND) [PMID 11799067]; E2F4 (BIND) [PMID 11799067, 15525513, 15782160]; EGLN3 (BioGRID) [PMID 26972000]; EMX1 (IntAct/BioGRID) [PMID 20211142]; EP300 (HPRD) [PMID 11585930]; FLI1 (BIND) [PMID 15735734]; FOXB1 (IntAct/BioGRID) [PMID 25609649]; FOXC1 (BioGRID) [PMID 34551306]; FOXE1 (IntAct/BioGRID) [PMID 25609649]; FOXO1 (HPRD) [PMID 12493691]; GCM1 (BIND) [PMID 15864327]; GMNN (HPRD) [PMID 14973489]; GNG13 (IntAct/BioGRID) [PMID 32296183]; GRHL1 (IntAct) [PMID 35013237]; H3-3A (BioGRID) [PMID 36089195]; H3-3B (BioGRID) [PMID 36089195].
HOXA10 interacts with H3C1 (BioGRID) [PMID 36089195]; H3C10 (BioGRID) [PMID 36089195]; H3C11 (BioGRID) [PMID 36089195]; H3C12 (BioGRID) [PMID 36089195]; H3C2 (BioGRID) [PMID 36089195]; H3C3 (BioGRID) [PMID 36089195]; H3C4 (BioGRID) [PMID 36089195]; H3C6 (BioGRID) [PMID 36089195]; H3C7 (BioGRID) [PMID 36089195]; H3C8 (BioGRID) [PMID 36089195]; H4C1 (BioGRID) [PMID 30804502]; H4C11 (BioGRID) [PMID 30804502]; H4C12 (BioGRID) [PMID 30804502]; H4C13 (BioGRID) [PMID 30804502]; H4C14 (BioGRID) [PMID 30804502]; H4C15 (BioGRID) [PMID 30804502]; H4C16 (BioGRID) [PMID 30804502]; H4C2 (BioGRID) [PMID 30804502]; H4C3 (BioGRID) [PMID 30804502]; H4C4 (BioGRID) [PMID 30804502]; H4C5 (BioGRID) [PMID 30804502]; H4C6 (BioGRID) [PMID 30804502]; H4C8 (BioGRID) [PMID 30804502]; H4C9 (BioGRID) [PMID 30804502]; HMGB1 (BioGRID) [PMID 31694235].
HOXA10 interacts with HNRNPH1 (BioGRID) [PMID 26760575]; IPO7 (BioGRID) [PMID 35271311]; JUN (BIND) [PMID 15546613]; KAT2B (BioGRID) [PMID 24037888]; KMT2A (BIND) [PMID 15960974]; MAPK14 (IntAct/BioGRID) [PMID 26186194, 28514442, 33961781]; MEIS1 (HPRD) [PMID 9343407]; MYC (IntAct) [PMID 21150319]; NFATC1 (IntAct/BioGRID) [PMID 25609649]; PBX1 (BIND/BioGRID/HPRD) [PMID 12145285, 12520008, 14512427]; PBX2 (BIND) [PMID 12520008]; POLR2A (BIND) [PMID 15899964]; POLR3D (IntAct/BioGRID) [PMID 20211142]; PTPN6 (BioGRID/HPRD) [PMID 12145285]; RANBP1 (BioGRID) [PMID 35271311]; RBL2 (BIND) [PMID 15525513]; RBPJ (IntAct/BioGRID) [PMID 25609649]; S100A2 (BioGRID) [PMID 33961781]; S100P (BioGRID) [PMID 33961781]; SIM2 (BIND) [PMID 11782478]; SIRT2 (HPRD) [PMID 15213244]; SKP2 (BioGRID) [PMID 33104986]; SNAPC1 (IntAct/BioGRID) [PMID 20211142]; SP7 (IntAct/BioGRID) [PMID 35140242]; SPI1 (IntAct/BioGRID/HPRD) [PMID 18692240].
HOXA10 interacts with SUZ12 (BIND) [PMID 15225548]; TAF1 (BIND) [PMID 15899964]; TEAD1 (IntAct/BioGRID) [PMID 35140242]; TEAD2 (BioGRID) [PMID 25609649]; TRIM25 (BioGRID) [PMID 29117863]; TRIM31 (BioGRID) [PMID 34650049].